Organism: Mus musculus
Source: Enrichr library JASPAR PWM Mouse 2025
Set type: genes with a predicted binding motif of a transcription factor near the promoter
Resource: https://jaspar.elixir.no/

Genes (2500):
Numa1, Sash3, Dgkb, Or9g4, Hcn3, Rubcn, Or10a2, OR5B2, Wdr20, Zfp511, Dido1, Palmd, Slc29a1, Fcer2a, Dthd1, Dkc1, Eda, Or2h1, Zscan22, Mcm3ap, Or11h7, Pes1, Dnajc5, Or52n1, Apol7a,
Gprc6a, Or2d2, Fcf1, Cgrrf1, Spint4, Paqr5, Ccdc47, OR8H3, Rad17, Abhd14b, Smim10l1, Mims1, Tppp2, Shmt2, Eps8, Mageb16, Cnot11, Aatf, Bbox1, Zdhhc14, Arhgap29, Taf9, Otos, Slc61a1, Ascl3,
Trim45, Jtb, Med28, Itk, OR5BS1, Scn8a, Irgc, Adam2, PPP1R2C, Ubxn11, Atp13a4, Macroh2a1, Telo2, Spag5, Pcdhgb7, Rnf122, Lrit2, Supt3, Timm21, Or9k2, Chl1, Pigs, Or52n4, Usp53, Ermap,
Fshb, Slc24a4, Gpd2, Cnot6, Plpp3, Baz2b, Egf, OR7G3, Zfp366, Tmem179b, Spata45, Pcdha12, Tomm20l, Jkamp, Ccdc154, Fabp6, Sesn3, Gpam, Pard3, Cimip1, Ttc1, Braf, Lrrc46, Selenbp1, Tent4b,
Nfyc, Or2t1, Ppp3cb, Tmem186, OR14A2, Nhlh1, Vwa5a, Clec3a, Boc, Commd2, Trhr, Mmp13, Efcab12, Rbpms2, Or5b21, Aplf, St8sia3, Phyh, Tub, Tmigd1, Abca9, Smim43, Stt3a, Cd28, Etv1,
Trap1, Slc34a2, Atp5f1e, Ccdc70, Prr32, Baiap2, Men1, Ackr4, Nupr1, Trat1, Fyco1, Or10z1, Gfap, SLCO1A2, Kif4-ps, Glb1l2, Sh2d1b1, Xiap, Ctf1, Dnajc5g, Immt, Tacr3, Ogfr, KRTAP13-3, Ghitm,
Reps2, Zfp146, Ids, Csmd2, Lrif1, Ung, Mtcl3, Acot1, Hdac9, Farsb, Tent2, Vat1l, Ciapin1, Wdr18, Rag2, Cripto, Elob, Pasd1, Cfhr1, Vwa3b, Adra1b, Ldoc1, Zfp42, Rpap1, Ehd1,
Pla2g2a, Cxcl10, Tbc1d21, Med24, Rab23, Krt222, OR7G1, Zcchc4, Mfsd8, ZNF724, Neil3, Banf2, Krtap29-1, Cdhr3, Gbp2, E2f7, Pfkm, Slc11a2, Arhgap9, Acad9, Elf2, Oasl2, Vps25, Rnf26, Fhip1a,
Gzmb, Cdc45, Glg1, Crtam, Parp11, Nampt, Fam170b, Flrt2, Gphn, Sdf2, Tm7sf3, Gper1, Gprasp1, Lvrn, Adcyap1, Atp6v0a1, Eif4a3, Commd6, Mstn, Rtl8c, Ficd, Smyd3, DEFB132, Hax1, Rergl,
Dut, Slc66a1, Lsm8, Tbc1d15, Slc9a4, Chst13, Pagr1a, Flrt3, Itgb6, Or8k3, Msmo1, Tinagl1, Zfp69, Tgm4, Acbd7, Phf23, Or51f1, Mgat4c, Bcl2l14, P4ha2, Cdkal1, OR52I1, Ercc3, VN1R5, Col3a1,
GTF2IRD2B, Rgsl1, Plk4, Ctdp1, Spaca1, Tmem200c, Thoc2, Asb14, Zfp57, CYP3A5, Awat2, Nek3, Nbdy, Mx1, Lama1, Arih2, Faim, Opalin, Dlx6, Fam227b, CLCA4, Or2v2, Praf2, Lrrc61, Hc,
Mtfr1, Rbms2, Rps6ka3, Cacng3, Triml2, Actg2, Mrpl32, Trpv2, Bcl2l2, RBMY1D, Cyth4, Spmap2l, Myh7, SGO2, Cngb3, Pon1, Kcnu1, Entpd4, Il36rn, Ccdc66, Alg1, Mrpl45, Ucma, Efcab14, Uxt,
Fzr1, Tfdp1, Aatk, Snai2, Iqck, Sbk2, Lrrd1, Pih1d2, Depdc1a, Atat1, TAS2R13, Hsd17b3, Rdh13, Zcchc7, Cd4, Or4k1, Gpr171, Ypel4, Il22, Pax9, Gbp4, Spopl, Xrcc5, Tmprss11d, Vezt,
Cela1, Rp1l1, Gbp6, Pla2g4d, Atp5if1, Pcdhgb2, Ankrd37, Prkch, Slc44a4, Slc9a9, Tcf7l2, Casp2, ZNF558, Hapstr1, Rad51b, Ints13, Tmem167, Or4n5, OR13C8, Fgf13, Spmip11, Dsg2, Xcl1, Sparcl1, Tie1,
Cnppd1, Glod4, RNASE7, Tdrd7, Ext1, Fam240a, Casd1, Polr3b, Csrp2, Mapk14, Dhdh, SERPINA1, Nox1, Fam241b, Gcn1, Map3k8, Sh2d4a, Aste1, Cd24a, Nherf4, Pcdhga5, Tbrg4, Nudt11, Wfdc9, Fbxl2,
Syngap1, Atp6v1e1, RHOXF1, Fkbp6, Stk31, Iffo2, Atad1, Xaf1, Prkcsh, Rph3al, Itsn2, Cdc34, Slc9a7, Adam20, Cimap1d, Or5an1, OR2T8, Drd3, DEFB105B, Eppin, Mab21l1, Nhlrc2, Tspan33, ZNF878, Rbm7,
Myo7b, Lgr4, Smim17, Ccdc116, Nlrp4e, Or10g9, Pccb, Sdcbp2, Sco1, Msh4, Nup133, Nkx2-5, Nfam1, Aebp2, Nup98, H1f1, Nlrp9b, Cd200r1, Rpgrip1l, Ift27, Or2w1, Asprv1, Il5ra, Wars2, Aim2,
Csta1, Cox7b2, Pkib, Tspan32, Spmip2, Atg4a, CCL4L2, Prok1, Dcun1d1, Mfn1, Anks4b, Mfap5, Trim23, Scn2a, Or2a25, Tmem139, Ywhaz, Dpp6, Parp16, Akap11, Dtd2, Mars1, Afdn, PNMA6F, Tmprss11a,
B3galt2, Mak16, Agbl2, Cnga4, Phf20, CYP4F8, Hand2, Man1a, Tmem203, Lrrn3, Brip1, Paqr3, Bbs2, Marchf6, Yipf5, Krtap3-1, Ano7, Liph, Adat3, Nusap1, Or9a2, Akr1d1, ZNF444, ZNF233, Fmo1,
ZNF623, Il11ra1, Tm4sf20, Klrg1, Cacna2d3, Or4p4, Kcnk13, Samd9l, Kctd4, Nudt16, Serpinb13, Abca6, Hspa14, Mis18a, Or2y1, Abcb1b, Bola3, Zfp212, OR5P3, Ints15, Pear1, Prkaa1, Msantd2, Cmtr2, Slc27a4,
Or1d2, Hemk1, Meioc, Cyp8b1, Slpi, Rassf4, Zup1, Or2k2, Pym1, Pcdha1, Il2, Dpep2nb, Trim55, Dync1li1, Tiam1, Prdx5, OR8K5, Cox20, Fjx1, Pigbos1, Sin3b, Or4b1, Rbm41, Nsun3, Ehbp1,
Cabyr, Sphkap, Ccnt1, OR11L1, Or6c76, Mob1a, Pax1, Snx11, Ndrg2, Ca5b, Kcnj16, Ang, Mmp14, Cntn6, Sec14l5, Ndufa12, Asz1, Myg1, Aprt, Ptprb, Rcc1, TAS2R14, Mideas, Arrdc3, Nup160,
Plb1, Tmem182, Vps36, Lipc, Or56a4, Mindy4, Psd4, Slc9b1, Mrpl13, Nlrp1a, Nanos2, Klk6, Ube2z, Or4c15, Or8u3, Usp4, Icos, ZNF34, Gcnt1, Leprotl1, Fcho2, Uspl1, Pnpo, Suds3, Chchd1,
Hpgds, Pdcl3, Oas1b, Rpap3, Cmpk1, Pik3c2g, Cog3, KRTAP10-11, Styxl2, Lrr1, Mrpl34, Ak8, Borcs5, Or8b3, Syt13, Adra1a, Enthd1, LILRB5, Mrpl23, Ddi2, Aqp9, Agtr2, Luzp2, Tmem60, Dnal4,
ZNF121, Sbsn, Napepld, SERPINA3, Odr4, Irf7, Ppm1d, KRTAP4-3, Gsdmc, Ctsk, Calml3, OR5M1, Dele1, Oprm1, OR7A17, Pgf, Tmem86b, Rarb, Pttg1, Tbccd1, CES2, Pcdh17, CTAG1B, Pkd2l2, Baat,
Ist1, Pcdha2, Sorbs2, Vamp1, Ddx27, Cd55, Nup42, Bglap, Usp13, Rplp2, Dpysl3, Prss2, Stat4, RNF103-CHMP3, Pom121l12, Cfap206, PRR23B, Ptpru, Pigf, Arfgef3, Rab21, LPA, Ptpra, Zc2hc1a, Wls,
Adi1, Zfp750, Derl1, Sec14l2, Cilp, Tmem212, Ppy, Gcnt3, H2ac21, Ccdc83, Rbpjl, Cramp1, Epgn, Fgg, Fpr1, Rnf24, Plac1, Pde8b, OR10H2, Olfml1, Dcaf17, Papolb, Vgll1, Cox10, Klk12,
Bhmt, Accsl, Impdh2, Eif1ax, Oxsm, Cyp4f18, Tmem207, Cep44, Defa6, Rflna, IGFL4, KIAA2012, Fhip2a, Bcl11b, Smyd4, Rexo1, Slc25a17, Fam234b, Svip, Kpna1, Bpnt1, Dpy19l3, Selenow, Cacna1d, Nubp2,
Or51q1, Pigk, Tktl2, Oosp2, Rapgef5, Nup43, Fgf9, Or4k2, Ints6l, Prxl2a, Dspp, Sema3e, Sos1, Hgh1, Tafa5, Vwa3a, Gsdma, OR7D4, Ovgp1, Sowahc, Efna2, SLFN12L, Lsm4, Tada2a, Mmp12,
Sbds, Senp2, Ugcg, Amtn, Msantd5, Tprg1, Gk2, SLFN11, Sycp3, Echdc1, Pde6c, CES3, Rlig1, Gprc5c, Sh2d1a, Ifi211, Rnase9, Retnlb, OR56B4, Fabp2, Teddm1a, Ptprq, Ear3, Pla2g4a, B3glct,
Rsrp1, ZNF780A, Fbxo17, Lrrc51, Tbc1d9, Ankfn1, Akt1s1, Samsn1, Ccdc150, Pdzd2, Trappc3l, Sirpb1a, Clrn3, Acer2, Ttc8, Zbtb7a, Scn4b, Mthfd1, Catsperg2, Or56b1, Cubn, Or8d2, Med21, Slc10a5, Pofut3,
Vsig1, Plac8l1, Bdkrb2, Anxa10, Cavin2, Marchf1, Slc39a3, Rrad, Asb9, Mug2, Dnai7, Dpy30, Dmd, CCL23, KRT6C, Pacrg, Igf1, Camsap3, Wdcp, Ppp2r1b, Kbtbd12, Adgrf4, Or5c1, Gorab, Myb,
Cept1, Tlr7, Aspn, Plscr4, Slitrk6, Coq9, Mbip, DNAH7, OR12D3, Shroom4, Adamts20, Stk25, Vars2, Trim43b, Scn3a, Ldlr, Dgat2l6, CHD9NB, Or10w1, Pan3, Slc35f5, Myl1, Nom1, Tspan6, Or2a5,
Bcl10, Pdcd11, HCAR3, Tpst1, Serac1, Icam2, Pla2g12a, Rab18, Wdr43, Actr1a, Ankrd34b, Mcm4, OR7E24, Dpp4, Alyref, Cask, Mastl, Nhlh2, Gcfc2, Veph1, Tmf1, Pdpk1, Slc19a1, Hus1, OR5T3,
Septin12, Sfswap, Gprasp2, Ccdc88b, Dpep2, Eps15, Pcdhb7, Myo6, H4C15, Nfasc, Zfp422, Il9, Thnsl1, Klk1, Nphs2, Prpf40b, Awat1, PPP1R2B, Aif1, Slc12a6, TP63, Atp2c2, Heatr3, Ftmt, Dnaaf10,
Ifna7, Or4k15, Upk1b, Ccdc89, Ppp4r3c1, Klkb1, Tlr2, Foxl1, Zc2hc1c, Or51f2, Eloa, Mcf2l, Flna, Tlr6, Or6a2, Rpl15, Or52n2, Srpx, PRAMEF7, Dnase1, Musk, Mib1, Cenpn, Aqp4, Mosmo,
Kcnd3, Llgl1, Tagap, Dnaaf6, Rbks, Cenpo, Cst3, Oxgr1, Ppfibp1, Sinhcaf, Ckap2, Scgn, Rps6ka5, ATP5MGL, Serpinb9, Them4, SFTPA2, Ptrhd1, Krtap3-3, Phtf1, Ggt6, Zfp516, Armcx5, Atp6v0d2, Scoc,
Creg1, Bcas3, Mrm3, C1qtnf1, Gstp1, Mettl8, Otop3, Lrrc19, OR51T1, MAGEC3, Gng11, Tas2r139, Krt5, Yipf4, Dram2, OR4X2, Csnk2a2ip, Fabp1, Muc15, Mynn, Erich5, Sar1a, Dnmt1, Pisd, Card6,
Limd1, Ipcef1, Ugt2a3, Dclre1b, Rcan1, Ska3, Stx19, Arl8a, Pcdhga8, Il1rl2, Ift88, Or8d4, Lrtm3, Lpin3, Styx, Lpin1, Gtf2h5, Crisp3, Sertad3, Mtfr2, Nell1, Pnldc1, Synpo2, Zc3h12d, SMIM10L2B,
Mgp, Or5d18, Dynlrb1, Grk5, Ripply3, Tmem270, Adck5, Atp5mk, Wnk3, Ybey, Phtf2, Fance, A3galt2, G6pc3, Tma16, Mefv, Akap4, Tecrl, Wwp1, Hgd, Tceanc, FMC1-LUC7L2, Brca2, Hjv, Tmem215,
Slc25a27, Cep152, Ndufaf6, Gpr75, Adgrv1, Anapc4, Otoa, H2ab2, Tma7, Ift122, Elovl2, Havcr1, SPATA31F1, TAS2R10, Cops6, Anxa11, Psen1, Bpi, Neurod4, Ppm1f, Ppp2r5a, Nanog, Odad2, OR52E6, Trim50,
Krr1, Fkbp8, Gpr156, Cyp7a1, Dnmt3b, Mustn1, OR2AK2, Slc38a11, Clic6, Il18r1, Prkd2, Ca8, Gins3, Fmo4, Sft2d1, Zbtb11, Spag8, Gid8, Cytip, Fbf1, Taar2, Polk, Kcnh1, Clec10a, Fabp12,
Serinc3, Arrdc2, Vps33b, Or10j5, SLC60A2, Secisbp2, Ca14, Ercc5, Efcc1, Akap14, Diaph3, Msantd7, Micu3, Rbm17, Adprm, Slk, Lrp1b, St8sia4, A1cf, Tmem156, Cln8, Poglut2, Treml2, Mrpl47, Zranb3,
Vipas39, Usp44, Hypk, Ccdc15, Nlrc4, Gpr18, Osr2, OR2AP1, Spag16, Drosha, Pxylp1, Arvcf, Synrg, Fgb, Fto, Ttll2, Babam2, Eif4e2, Gxylt2, Clrn1, Golga4, Wipf2, Ly9, Leo1, OR8G5,
Themis, Ms4a8a, DEFB103B, Pus10, Fam13c, Spag4, Errfi1, Cmc2, Ciao3, Mbl2, Psca, Hmgcs2, Bpifa1, SPDYE21, Rsad2, Abhd14a, Marchf7, Rgn, Pcna, Gatb, Ddx18, Prkn, Nkd1, Hacd4, ALPP,
Cpap, Mta3, Fam3d, Cxcl3, Tomm34, Coro1a, Kbtbd6, Bltp3b, Chia1, Eif3h, Trim28, Ube2d3, Cdh9, Tmem50a, Kctd6, Sema3c, Fam237a, Eno1, Mrps10, Fam3b, Ifit3, Sumf2, Tmem268, Mmachc, AKR7L,
Dlc1, Pnliprp2, Aadacl4, Agxt, Rnd1, Crisp2, Fgfr1op2, Tgds, Spic, Zfp800, Magix, Cd59a, Slco4c1, Nlrp12, Clec4d, LOC107987479, Acsm1, Fgl2, SERPINB3, Shoc1, Ptpn21, Ahcy, Enkur, Plg, Rnmt,
TRIM6-TRIM34, Ccdc198, Rapgefl1, Cpa2, Srrm2, Nek9, Ptk6, Sec22c, Slc36a3, Magohb, Ramac, Rnaseh1, Aldh8a1, Wscd2, LGALS14, OR10AG1, Tfec, Cxadr, Ugt1a6a, Usp9y, Parn, Or10a3, OR7G2, SPINK9, Acp3,
Saxo1, Tars2, Insig2, Cd1d1, Irgm1, Mgst2, Pmm2, Spop, Rnase10, Pdia6, Xcr1, Drc12, Dmrt3, Slc4a4, Hook3, Apob, LOC112694756, Fyb1, Ubap2l, Or52a5, Rin3, Napsa, Scg2, Efna1, Ppt1,
Mss51, Gcg, Virma, Zfhx4, Hdac10, Pcdhgb6, OR10G2, Pdcd1lg2, Hbq1a, Eci2, Slc40a1, Rab27b, Jmjd1c, Tdrd9, Csnk2a2, Ccl5, SPIN2B, Ankrd44, M1ap, OR4C16, Gtsf1, St3gal4, Spast, Ankrd40, Zfyve27,
Btbd8, Cpa4, Disp1, Iqcm, Wdr37, Plscr1, Reck, OR5W2, Coq5, Ugt3a2, Galp, RBMXL3, Zfp830, Cops2, Zfpm1, Sppl2a, Klrc1, S100a6, Cbr1, HLA-DQB2, Prrg4, Mmp25, Krt28, Or4q3, Dstn,
Tmem183a, Celf6, Galntl6, Kmo, Dkk4, ZNF345, Unc13c, Bpifa3, Hltf, Or10d3, Spag6, Mmd2, Or5m8, Tmem236, Nup50, Tnk1, Sdhaf4, Arl11, Or52r1, C1qtnf7, C4a, Tnrc6b, Acaca, Tyrp1, Pbx4,
Or9i1, Myo1e, Itga10, SSX4B, Dcaf8, Sdr16c5, Gcdh, Snx9, Acads, Pdk4, Dnah12, Cpne1, Sccpdh, E2f4, OR51V1, Acad10, Vapb, DEFB136, Zfp260, Pcdh20, Srpk2, SERPINB1, Mdh1b, Lyg2, Vpreb1a,
Prox1, Or5k3, Srp72, Phex, Tcf15, Scgb3a1, Usp25, Cd38, Pcdha8, Ccs, Tsg101, Pla2g2c, Cdh10, Ifi44l, Selenot, Naa35, Eya1, Mrpl57, Tcim, Fam161b, Dhrs7, Prex2, Gjd4, Adamts13, Tmbim1,
Pcp4, Cenpl, Qrfpr, Gucy2f, Hmgxb4, Dmbt1, Pctp, Plppr5, Lancl2, Or4e1, Spata16, Rnf20, C8b, Ing3, Tmed4, Proser3, Socs4, Ldb2, LYZL2, Calcrl, Cbr3, Ctsf, Sun5, Zfp775, Spink14,
Pkd1l1, Ccl27a, Atic, Pla2g4e, Flg, Fgfr1, B4galnt3, Erap1, Txnl4a, H2al3, Lpin2, Pcdha9, Myt1, Nol7, Exoc2, Tex36, Glo1, Armc12, Dgke, Ralgapa1, Aspa, Smc1b, Enam, Tmc1, Ripk2, Gorasp2,
Abcf3, Glipr1l2, Ptger2, Msmp, Rab33b, Glipr1l1, Dnajc12, Il20, Zbtb33, Cd36, Scarb1, Mgat4d, Svs3a, P2rx6, Cwc25, Klhdc9, Arel1, Tlr4, Atp6v0a4, Poldip3, Fam186a, Or4f15, Angptl3, Tmem216, Pax5, Ugt1a7c,
Sec24c, Fyttd1, Trim7, Snrnp27, Cnnm3, S100a9, Col5a2, Pou6f2, KRTAP4-5, ZNF395, Cwc22, Plaat3, Gpr174, Itpr1, Pomt1, Casr, Tg, Cox7a1, Capzb, Cpb1, Hyal3, Sgpp2, Ccdc51, Znhit3, Birc3, Erich3,
Bin2, Or5i1, Fbxo47, Cdc7, Ctla4, Epsti1, Fndc7, Or52p1, Gpr87, Lztfl1, SIAH1, Tmem71, P2ry6, Tph2, Ppp1r10, Dhfr, Ccnb1, Ankrd55, Dcp2, NUTM2F, Ntrk3, Il17f, Nfu1, Slc25a11, Cdc42ep3,
Slc12a8, OPN1MW3, Atoh7, Tacr1, Pnkd, Ndufs7, Glra2, Gcsh, Ccdc146, Bcl2a1a, Clec2d, Or5d14, Brcc3, Or10x1, Cylc1, Mthfd2, Pik3r5, Rnase1, Prkar2a, Epha7, Mapk10, Kdf1, Or13a1, Fxn, Pex14,
Lgi3, Dcn, Sarnp, Ddx55, Cxcr6, Mrgprg, L1cam, OR2T5, FPGT-TNNI3K, PWWP4, Pcdhb5, Slc25a39, Impg2, Spcs3, Tex19.1, Pla2g7, Inhca, Mapk1ip1l, Ino80c, Wee1, Hopx, Tlr1, Gal3st3, Ccdc42, Prr29,
Drc11l, Epcip, Armc3, Dnah5, Dclre1a, Ebag9, Gngt1, Trim38, Coq6, Ccdc201, Bfar, Reep2, Zbtb24, Cfap299, Dbr1, Or6c65, Cct6b, Rnf11, Slc46a3, Pard6g, Med6, Cd46, Cpvl, Smc4, Scarb2,
Tex29, Dnph1, Zswim8, Gpr34, Rpl27a, Ndc80, Unc93a, Plppr2, Prxl2c, Hebp1, Serpind1, Pmel, Septin10, Erich1, Mccc2, Ephx3, Pmpcb, Uqcrb, Akap7, Carhsp1, Cyp7b1, Blmh, Adam28, Plekhh2, Ivns1abp,
Ulk4, LY6S, DGCR6L, Napg, Zscan21, Cetn3, Nrp2, Brms1l, Arhgap28, Zxdc, Bche, Entpd7, Isca1, Nox3, Engase, H1f8, OR4A16, Tent5d, Gdpd2, Urm1, Kif2c, Fut8, Arhgef5, Znrf1, Retreg2,
Erc1, Apool, Mettl9, Lonp1, Dot1l, Dnajc24, Pfdn4, Synj2bp, Oip5, Smim31, Cops3, Crebrf, Lpar6, Smim13, Zfp217, Dnajc19, Rnf7, Armc2, OR5H15, Lpl, Foxd1, Pcbd1, Nlrp10, Pzp2, Extl3,
Ak1, Rplp1, CYP2A7, Serpinf2, Skor1, Gabarapl1, Serpinb6a, Mterf1a, Dtwd1, Psmb2, Sycn, Rbbp5, Mtrf1, Cenpc1, Creb3l3, Rbm47, Myct1, Creb3l2, Zrsr2, CYP4F12, Slc6a20b, Plcxd2, Or4s2, Fra10ac1, Kbtbd3,
Runx1, Romo1, Nek11, Gpr37, Ripply1, Mettl21c, Eno2, Cldn10, Or2l13, Polr1d, Fundc2, Mbd4, Zpr1, Psma2, Or8k1, Cntf, Cimap3, TPD52L3, Fbxw20, Ccr1, Colec12, Stx5a, Riok1, OR4C45, Pygo2,
Prr30, B3galt1, Or1j4, Ttc29, Eif4e, Cby3, Tfb2m, Slc10a6, Pxk, Ube3c, RSPH3, Abhd18, Mapre2, Cxcr4, Zg16, Rprd2, Mrps15, VN1R4, Aars1, Apobec1, Hdac8, Meak7, Ift80, Mrps18b, Zpld1,
Dmtf1, Camk4, Rbm8a, Cdr2l, Rpl35, Ttc32, Fsd2, Tmt1a, Kcna4, Clasp1, Tiprl, Vps4a, Sycp2, Lca5l, Mettl16, Ndufb10, Or51l1, Smn1, Socs6, Efna4, OR2A1, Tmem238l, Cnot7, Rab2a, Dars2,
Acbd5, Csgalnact2, Hspg2, Bmp5, Ly6g5c, Tmc3, Pnisr, Yipf1, Slc9a1, H2bc4, Ppp2cb, ZNF266, Rpn1, Zbbx, Fsbp, Rgs3, Dlk2, OR5F1, Trim26, Fanci, Anapc1, Or5au1, Npy, Mblac1, Ddi1,
Phlpp1, Lyn, Magt1, Fam246a, Slc38a3, Best3, Slc23a3, Chchd6, Scfd1, Fxyd1, Or10p1, Or5b12, Cd207, Klhl5, Lnx1, Dusp16, C3ar1, Aoc1, TAAR8, Or5ar1, Or6n2, Pcdhga9, CLEC4C, Efcab6, Artn,
Mlc1, OR8U1, Ckap5, Sec22b, Ldhc, Ppip5k1, Cav3, Blk, A4gnt, OR5K4, Sult2a1, Cdh17, Tm4sf4, Ppp1r3a, Nfkb2, Or51b6, Svil, Slco1c1, Prr5l, Neurod1, Pex26, Slc45a2, Ccr9, Akap3, Cdh20,
Mybphl, Hoxc6, Grpel2, OR5P2, Slc35f6, Tmx1, Pde1a, Timm17a, Cstpp1, Rbis, Trmt2b, Tmem94, Brca1, Il22ra2, OR4C46, Hspb6, Rec114, Gnat3, Ctso, Wdpcp, Sco2, Or8a1, Vps39, Cfap69, Dync1i1,
Polr1b, Gpnmb, Lrguk, Gng10, Gps2, Smim3, Isl1, Lama4, Abcc5, Mtbp, Uprt, Cel, Bag6, Chchd4, Klrd1, Trappc5, Pklr, Mpzl3, Iba57, Aldh3a2, Snd1, Plxna2, Fbxo25, Or5b3, Pnliprp1,
RNF113A, Ndn, Psmd12, Mpv17, Mysm1, Pom121l2, Itfg2, Zbp1, Svep1, Acrv1, Dnah8, Cds2, Ccr3, Rgs21, Rrh, Dapk1, Bola1, Or10ad1, Mrgprd, Dnajb11, Tex51, Pglyrp3, Tssk4, Acbd6, Ccnb3,
Popdc3, Myh1, Tspyl4, Capza1, Tesmin, Cdh23, Rpe65, SLC22A9, Cpped1, Pik3cg, Omd, Lzts1, OR5L1, Maml3, Gnl2, Llph, Zdhhc18, DYNLT2, Knl1, Fastkd2, Sh3rf2, Trpc5os, Rpusd2, Tgfb3, Slc19a3,
Kbtbd7, Cdkn2a, Zkscan17, Fhl2, Commd10, Agtpbp1, Ccdc32, Emc7, Gtf3a, Slc48a1, Lrrc74b, Il4ra, Aig1, Vsnl1, Adam7, Spata17, Nanos3, Plp2, Prps1l1, DEFB116, Arhgef12, Gje1, Uty, Phldb2, Wdr74,
Slc4a1, Slc12a9, Bmp15, Magea10, Or1n1, Tbxas1, Dysf, Sytl5, Gja8, Selplg, Clcn7, Orm2, Cep135, Unc13d, Efcab3, Ermard, Lca5, Pdcd10, Mogat1, Saa4, Mageb5, Cd83, Rdh8, Tmx3, Rsbn1,
Msrb2, Or56b2, Itgad, Fam174a, Or3a1, A1bg, Loxl2, Taf1b, Zfp239, Ehhadh, Hephl1, Slc45a1, Hapln2, Slc26a8, Zbtb17, Nfs1, Nras, Crb1, Or10s1, Prpf19, Pcdhga1, Cul4b, Nubpl, N4bp2, Ermn,
Itch, Cd300lf, Mapk8, Noazfp, GPR75-ASB3, Minpp1, CLDN34, Tmem161a, Timm13, Cdk8, Gsap, Cldnd2, Parp8, Wdr77, H2bc13, Gstk1, Tnpo2, Dpagt1, Ly6e, Krtap4-1, DEFB128, Pebp4, Cd96, Zbtb14, OR2L8,
Tgfbrap1, Tmem70, Tomm22, Uba2, Slc2a9, Tpte, Irak1bp1, Lrrc49, CDY2A, Chga, Tti2, Slc25a36, Spg11, Mrpl24, Taf4b, Cntn5, Smim8, Tcf19, Rbck1, Xpot, Gk5, Ttf2, Chrna6, Zfp711, Rptn,
Pkd1l3, Rasef, Or5ap2, Or8d1, Xrcc4, Pecam1, Adh7, Scamp3, Zfp12, Mansc4, Mmp3, Sult1b1, St7l, Pigg, Map2k2, Kif27, Stat1, Mtm1, Rab3il1, Cdh15, Map3k2, Epx, Acoxl, Mapkap1, Eno4,
Slfn5, Or6s1, Glmn, Rpl36al, Myadml2, Rcbtb1, Agpat4, Lmnb2, Aldh3b2, Lmna, CCZ1B, Plod1, Sphk1, Fam229b, Cd80, Ccdc14, Fam32a, OR5AC2, Selenoi, Sybu, Zbtb12, S1pr5, H2ac4, Mogat2, Sdhaf1,
Ribc2, Golph3l, Pcdha5, Csrp1, Pabpc5, Gadl1, Plekhd1, Nudt1, Dmac2, Or56a3, Xkr6, Cacnb2, Gskip, Map3k19, CYP2J2, Srl, Mob4, Coxfa4, Xxylt1, Dph2, Dnajc11, Gpd1l, Yap1, Anxa13, Ldha,
Ift56, Slc25a31, Tpk1, Ssr2, Rnf167, MS4A4E, Smarcb1, Umod, Elk4, Sulf1, Gpr82, Lars1, Ppie, Ctsc, Tmem219, Ndufa9, Cnst, Riox2, Spam1, Pmch, Or10q1, Hnf4g, Cav2, CKMT1B, Spesp1,
Gimap6, Prl, Muc20, Cct8, Cerkl, Evi2a, Pex7, Mbnl1, Unc93b1, Mfsd6l, Srms, Anxa1, S100z, Tbrg1, Polr2k, ZNF429, Cables1, Mbd3l1, Cntnap2, Krt39, Mei1, Septin7, Pgap1, Eid1, SLCO6A1,
Nipsnap3a, Stk11ip, Tek, Flg2, Morn4, RASA4B, Nms, Brdt, Hmgxb3, Chrm4, Ppp6r2, Tusc2, Nudt21, Ddx11, Or8b12, Odf2l, Meikin, OR5T2, Havcr2, Myadm, Sh3d19, Actrt3, Spink13, Rwdd2b, Pgap2,
Clec1a, Pcdhga4, Vsig4, Msh3, Gdf10, Tnfrsf11b, Mdfic2, Scnn1g, Daw1, Tsc22d4, Rab35, Msr1, Exosc4, Clip3, Poc5, Elapor1, Cfap107, Fpr2, Pdgfrb, Pdzd9, Gnb2, Lysmd4, Mageb18, Gtpbp4, DEFB107A,
Galnt18, Mei4, Asb11, Cks1b, Pcdhga2, Dapp1, Snrpe, Slc38a1, Ube4a, St3gal3, Whamm, Lamtor3, Gm14569, Lix1l, Ypel5, Plet1, Aldh3a1, Mcfd2, Cyp2r1, Trmt10a, Tgm5, Ccn2, Atg2a, Pde6a, Tmem81,
Tbc1d7, Sema6d, Art3, Fcer1a, Mageb6-ps, Cpne2, Fmnl3, Zfp90, Lgi4, Taar9, Jakmip1, Gab3, Cyp2e1, Nek4, C1d, Casp12, Pcdhga7, Phf11, Brs3, Efhc1, Nadk, Pcdh10, Kcns1, Fbxo8, Aasdhppt,
Pinx1, Ms4a7, Mrln, Psma7, Ticrr, Copa, Adamts17, Spint1, Mrpl44, Wdfy1, Bbx, Dck, Gpr137b, Or4c12, Cd209b, Ptcra, Htr1a, Angpt1, Yes1, Cep112, Slc22a13, Cers4, Ifit1bl2, Prkrip1, ERVFRD-1,
Ttc36, Asb12, Klrb1, Hrnr, OR2AJ1, Tex50, Npy1r, ZNF205, Shld1, Vcam1, Acan, Cnn1, Kctd14, FAM9B, Grin3b, Syt4, Anxa9, Mms22l, Txk, Cdc20b, Rbbp9, Tfap2b, Rnf148, Or6c1, OR14C36,
Mmp27, Trmt13, TAS2R4, Pcdhgb1, Tas2r146-ps1, Bex4, Acmsd, Mtmr14, Rttn, Jarid2, Brinp1, Vhl, Potefam1, Slc15a5, Fam178b, Skida1, Srek1ip1, Vdac2, Lce1m, Exd2, MZT2B, Gcc1, St6galnac1, Trim5, Scgb3a2,
Ces4a, Or6k6, Lrrc66, Aplnr, Syce2, Ubl4a, Flii, Tnks2, Ccdc180, HLA-DMB, Csf3r, Rtkn2, Rhobtb1, Gimd1, Pld2, Akr1b10, Slc25a38, Asah2, Actr3b, Vbp1, BUB1B-PAK6, Foxj1, Cdk2ap1, Ypel3, Tfip11,
OR2J2, ZNF845, Sall2, Cyfip1, Or5d3, Fam221a, Akr1e1, OR13F1, Tacc2, B4gat1, Ptprh, Spire2, Rcan2, Fyn, Lin7a, Pot1a, Serpina10, Slc67a1, Ddah1, ZNF189, Mrps14, Btg1, Alkbh5, Olfm3, Nbr1,
Ddx1, Prss55, Tfap4, DEFB110, Ogfrl1, Slc9a2, Atl3, Adam18, Dym, Or1b1, Cul5, Ccdc181, Mcc, Serpina9, Serpina1f, Pcdhb9, Mrpl50, Tpr, Sgk3, Add3, Or4d10, Ccm2l, Itgam, Elp3, Or8b4,
Hsd3b1, Smim26, Polr1a, Suclg1, Cox18, Mfsd1, KIR2DL4, Trappc6a, Cbx1, Il1rl1, Zfyve1, Rnase6, Fam107b, Btbd6, Usp48, Tead2, Or13d1, Recql, Msx2, Phox2b, Or2ag2, Dhrs2, Dync2i2, Rpl29, Lrrc3c,
Kcnh8, Tigit, Cnrip1, Rimoc1, Arfgap1, Mrgprx1, Hsp90b1, Rpap2, Rxfp1, Macc1, Ces1g, Cstf2t, Mfap4, Tnfsf10, Lyzl6, Abca4, Antxrl, ZNF791, Kdm5b, Or5as1, Coro1b, Dppa3, Lcp2, Rabl2, Ints2,
Slc38a5, Fam124b, Zmpste24, Pdss1, Pof1b, Rbmxl1, Asb13, Dipk1c, Rgs18, Otor, Mad1l1, Drc11, Ikzf2, Cdc5l, Ak2, Or6f1, Dph1, Col8a1, Tnn, Abcc9, Slc11a1, Or4c11, Rdh16, Gbp5, Wasf3,
Mmab, Cdh19, Rora, Or51b4, Tango2, Pcdhb4, Pla2g1b, Ufsp1, Raet1e, Otud7a, Pir, Polr3e, Or52l1, Amotl1, Rbp3, Runx2, Wdhd1, Kxd1, Slc39a12, Zfp672, P2ry13, Snap25

Set: FOXO1
